Organism: Homo sapiens
Source: CellMarker 2.0
Tissue: Blood
Condition: Colon Cancer

Marker genes (2):
- CD3: experiment (PMID 16405818)
- NCAM1 (neural cell adhesion molecule 1): reported as CD56; experiment (PMID 16405818)

Cell type: Cytokine induced killer cell, Blood, Colon Cancer
Papers: [Dendritic cells reduce the number and function of CD4+CD25+ cells in cytokine-induced killer cells]. Zhonghua yi xue za zhi 2006 (PMID 16405818)
